Organism: Homo sapiens
Source: Harmonizome dataset HuGE Navigator Gene-Phenotype Associations
Set type: phenotype
Association: gene-phenotype associations by automated GWAS curation
Measurement: genetic association by text-mining

Genes (45):
NUDT6, SEMA3D, ADAM15, NEFH, NRG1, SLC6A4, RELN, DTNBP1, BDNF, DRD3, PCDHA@, PCLO, JAG2, PCDH12, FZD3, MAP1B, NRP1, PCSK6, ASPM, GSTA1, ADAMTS4, CREB1, WNT7A, DOK5, GSK3B,
ADAM28, AKT1, NOTCH2, ADAM22, LRRK2, RTN4, SEMA6C, NOTCH3, SMPD1, PCDHB11, SIM1, COMT, APOE, HTR1A, FLNB, PPT1, PCDHA3, WIF1, SLC6A3, PRODH

Set: Dominance, Cerebral
